Organism: Gallus gallus
Source: Gene Ontology annotations
Aspect: biological process
Evidence codes: IBA biological aspect of ancestor

Genes annotated directly (1):
- POLD3 (DNA polymerase delta 3, accessory subunit): involved in, IBA

GO term: DNA synthesis involved in UV-damage excision repair
Any DNA synthesis that is involved in UV-damage excision repair.
Identifier: GO:1904161
Synonyms: DNA synthesis involved in UV-damaged DNA endonuclease-dependent excision repair; DNA synthesis involved in UVDE-dependent excision repair; DNA synthesis involved in UVER
Parent terms: is a DNA synthesis involved in DNA repair; part of UV-damage excision repair
